regulation of nervous system development
Homo sapiens, Gene Ontology annotations

Any process that modulates the frequency, rate or extent of nervous system development, the origin and formation of nervous tissue.

Identifier: GO:0051960
Parent terms: is a regulation of multicellular organismal development
Regulates: regulates nervous system development
Child terms with annotated genes: regulation of myelination (37); regulation of neurogenesis (282); negative regulation of nervous system development (105); positive regulation of nervous system development (206)
Aspect: biological process
Further genes annotated only to more specific terms: 337
Evidence codes: IBA biological aspect of ancestor; IEA electronic annotation

Genes annotated directly (3):
- GBX2 (gastrulation brain homeobox 2): involved in, IBA
- GBX1 (gastrulation brain homeobox 1): involved in, IBA
- RTN4 (reticulon 4): involved in, IEA
